Organism: Homo sapiens
Source: Enrichr library Rummagene kinases
Set type: gene sets mined from supplementary tables of open-access papers
Resource: https://rummagene.com/

Genes (11):
CCNB3, ERBB4, EWSR1, GNAS, KRAS, MRTFB, NRG1, PIK3CA, RAF1, SS18, THADA

Gene set: PMC9087946-12916 2022 2362 MOESM1 ESM.docx-0-ALK ALK
Study: PMC9087946
